Organism: Homo sapiens
Source: DisGeNET, all sources
Class: Finding

Score 0.1 to 0.3 (42):
ACTA1 AMPD1 AMPD3 AR CAPN3 CD59 CHRNE DYNC1H1 IGHMBP2 MPZ MTAP NEB PEX7 PHYH PMP22 POLG SBF1 TK2 TPM2 TPM3 VCP PABPN1 GAN COLQ TRIP4
MFN2 SLC12A6 SIGMAR1 KLHL41 POPDC1 POLG2 KIF1B VPS13A RRM2B GDAP1 TWNK PRX SLC52A2 MYPN SLC52A3 RNASEH1 KBTBD13

Disease: Muscle weakness of limb
UMLS: C0587246
